# stem cell differentiation

Organism: Macaca mulatta
Source: Gene Ontology annotations
Aspect: biological process
Evidence codes: IBA biological aspect of ancestor; IEA electronic annotation

The process in which a relatively unspecialized cell acquires specialized features of a stem cell. A stem cell is a cell that retains the ability to divide and proliferate throughout life to provide progenitor cells that can differentiate into specialized cells.

Genes annotated directly (1):
- NELFB (negative elongation factor complex member B): involved in, IBA; IEA

Genes annotated directly: involved in, IEA (24):
- BMP4 (bone morphogenetic protein 4)
- DNMT3L (DNA methyltransferase 3 like)
- ELL3 (elongation factor for RNA polymerase II 3)
- EPCAM (epithelial cell adhesion molecule)
- EPOP (elongin BC and polycomb repressive complex 2 associated protein)
- ESR1 (estrogen receptor 1)
- FOXO4 (forkhead box O4)
- GPM6A (glycoprotein M6A)
- JARID2 (jumonji and AT-rich interaction domain containing 2)
- KIT (KIT proto-oncogene, receptor tyrosine kinase)
- METTL5 (methyltransferase 5, N6-adenosine)
- OSR1 (odd-skipped related transcription factor 1)
- PHF19 (PHD finger protein 19)
- PHF5A (PHD finger protein 5A)
- PSMD11 (proteasome 26S subunit, non-ATPase 11)
- PUM1 (pumilio RNA binding family member 1)
- SETD2 (SET domain containing 2, histone lysine methyltransferase)
- SETD6 (SET domain containing 6, protein lysine methyltransferase)
- SFRP1 (secreted frizzled related protein 1)
- SMAD1 (SMAD family member 1)
- SMAD5 (SMAD family member 5)
- SOX21 (SRY-box transcription factor 21)
- ZIC3 (Zic family member 3)
- ZNF281 (zinc finger protein 281)

Further genes annotated to more specific terms (58):
BATF, CDC42, CDH2, CORO1C, CTNNB1, EDN1, EDNRA, ERBB4, FN1, FOLR1, FRZB, GFAP, GREM1, GSC, HAND2, HOXB4, HTR2B, JAG1, KBTBD8, KLHL12, LMBR1L, LOC702851, LRP6, MLLT3, MSI2,
MYOCD, NOLC1, NOTCH1, NRG1, NRP1, NRP2, OTUD5, PHACTR4, PHOX2B, PITX2, PTPRC, RADIL, RBPJ, REST, SEMA3A, SEMA3C, SEMA3D, SEMA3F, SHH, SIX1, SNAI2, SOX10, SOX8, SOX9, SP7,
SRF, TBX2, TBXT, TCOF1, TGFB2, TP53, UFL1, WNT7A

Identifier: GO:0048863
Parent terms: is a cell differentiation
Child terms with annotated genes: cardioblast differentiation (11); neural crest cell differentiation (35); stem cell development (33); stem cell fate commitment (4); hematopoietic stem cell differentiation (8); mesenchymal stem cell differentiation (1)
